Factor: MED16 (mediator complex subunit 16)
Species: Homo sapiens
Database: ChIP-Atlas target genes
Method: ChIP-seq peaks within 1 kb of the transcription start site, averaged over public experiments; at most 1,000 genes are listed

Genes ranked by mean peak score (108):
MTRNR2L2, MTRNR2L8, TRIB3, KMT2A, PLEC, AXL, ARL14EPL, RGPD2, RGPD1, POLDIP3, CLCF1, SIRT4, WDR74, SKIL, BRWD1, RCAN1, H4C11, USP17L5, USP17L30, USP17L29, USP17L28, USP17L27, USP17L26, USP17L25, USP17L24,
TNFRSF12A, GBA1, H4C15, H4C14, C12orf57, PGK1, UBC, PTP4A1, H4C12, TRIB1, H4C3, STC2, TTI2, RCOR3, KMT5B, CHAC1, GRHL3, SMAD7, DPY19L4, CLTC, YAP1, ROCK2, H1-0, CCDC59, AP3S2,
NTSR1, NR4A1, CTNNA1, TAGLN2, H2BC21, H2AC21, H2AC20, KDM3B, MKRN3, RXRA, RPS7, HES1, ATAD2, SAMD11, NME1-NME2, NME1, AMOTL2, DRAP1, C11orf68, MC1R, FLOT1, SPATA9, RHOBTB3, H4C2, HMGA2,
ANXA3, KCTD11, ERCC1, NEBL, KEAP1, DDIT4, DNAJB4, HSPA5, IRAG1, SAR1B, ID1, TSPAN10, NPLOC4, SLC25A45, ATXN2, PARP2, PDIA4, DHRS3, NDUFS7, DDIT3, ZBTB45, VEZF1, TBL1XR1, NFAT5, BHLHE40,
TGIF1, PDP1, H4C4, H4C5, ABCA3, STARD4, FAIM, AGAP11
